Organism: Homo sapiens
Source: Enrichr library DisGeNET
Set type: genes associated with a disease
Resource: https://www.disgenet.org

Genes (19):
ORC1, CCBE1, LRP4, DCHS1, NECTIN4, FRAS1, PAX3, NOG, PIEZO2, HOXD13, NECTIN1, GRIP1, IRF6, MEGF8, FAT4, FREM2, FGFR2, SMO, GJA1

Set: Cutaneous finger syndactyly
